GO0030510 regulation of bmp signaling pathway
Homo sapiens, miEAA, miRWalk GO mature

microRNAs (22):
- hsa-let-7e-5p
- hsa-miR-101-3p
- hsa-miR-106a-5p
- hsa-miR-10a-5p
- hsa-miR-125b-5p
- hsa-miR-142-3p
- hsa-miR-16-5p
- hsa-miR-17-5p
- hsa-miR-181a-5p
- hsa-miR-181b-5p
- hsa-miR-186-5p
- hsa-miR-192-5p
- hsa-miR-200b-3p
- hsa-miR-200c-3p
- hsa-miR-215-5p
- hsa-miR-222-3p
- hsa-miR-335-5p
- hsa-miR-34a-3p
- hsa-miR-429
- hsa-miR-454-3p
- hsa-miR-760
- hsa-miR-96-5p
